GO term: positive regulation of connective tissue replacement
Species: Mus musculus
Database: Gene Ontology annotations
Description: Any process that activates or increases the frequency, rate or extent of connective tissue replacement.
Identifier: GO:1905205
Synonyms: up regulation of connective tissue replacement; up-regulation of connective tissue replacement; upregulation of connective tissue replacement
Parent terms: is a positive regulation of tissue remodeling; is a regulation of connective tissue replacement
Regulates: positively regulates connective tissue replacement
Aspect: biological process
Evidence codes: IEA electronic annotation; IGI genetic interaction; IMP mutant phenotype; ISO sequence orthology

Genes annotated directly (4):
- Klf6 (Kruppel-like transcription factor 6): involved in, IMP (occurs in liver) PMID:22820290
- Ppp3ca (protein phosphatase 3, catalytic subunit, alpha isoform): involved in, IGI with RNAcentral:URS0000021B51_10090 (occurs in heart) PMID:24657879
- Rock1 (Rho-associated coiled-coil containing protein kinase 1): involved in, IEA; ISO
- Rock2 (Rho-associated coiled-coil containing protein kinase 2): involved in, IMP (occurs in heart; occurs in fibroblast of cardiac tissue; part of regulation of angiotensin-activated signaling pathway) PMID:28679962; ISO; IEA
